Organism: Homo sapiens
Source: Enrichr library Rummagene transcription factors
Set type: gene sets mined from supplementary tables of open-access papers
Resource: https://rummagene.com/

Genes (748):
ID4 EIF1AY PTCHD1 GFRA1 STARD3NL MFHAS1 SPOCK2 FAABTP RHOQ ZBTB33 SLC7A11 SLC6A11 RALB FABP5 SNX3 FAS FEM1C DSTN ERH LRP12 PRKCA EZR VDAC1 FGF11 GPR17
GLDC USP46 PPP1CB SCAMP1 TCEAL5 KPNA2 GAPDH CLU ABCD3 MCC GNG2 LRRC75A PTP4A1 RFK ATP5MJ ARHGAP29 RPL6 RPS24 COX7C HSPE1 FZD4 APOE RAB1A BBS10 SLC30A1
STOX1 AKR1C2 CPNE8 RPL31 OSBPL11 PGK1 STIM1 PLSCR4 ASAP2 AHCYL2 SRI B3GNT7 CCDC6 ID2 SLC35G2 PARD3 SERPINH1 DBI LRRN1 GJB6 CSGALNACT1 BCKDHB UBE2V2 PLCXD3 H4C6
TMEM35A FREM2 SPON1 COX6A1 H2AC4 EPHX1 VTA1 RPL29 OSMR DPYSL3 SLC35F1 CTH H4C12 MLC1 FAM199X LRRC3B PDGFRB EFEMP1 ABHD17C RFX3 PITPNC1 ATL2 GMFB RIGI C1QL2
MSI1 RIMKLB TIMCC HSPB8 AKR1C3 FTL WFS1 LPP AQP4 LPIN1 VGLL4 HSPD1 OSGIN2 SLC13A5 PCGF5 ETV1 STON2 RFX4 GNG12 GUCY1B1 TMEM33 CHPT1 ASPNAT TSPYL6 SPRED2
PRDX6 ME1 TDRP NKAIN3 TUBB P2RY1 GLI2 ATP13A5 PNMA8A CMTM6 BCAR3 FMN2 ITM2C LYSMD2 BCL6 CAB39L ATP5MC3 SLC1A3 NAP1L3 KLHL15 MT-ND4 ATP5F1E MOB1B GPAM PURG
MAML2 PBXIP1 RPS3A PTPN14 ZMAT3 CACHD1 MT-CO3 GSTM5 SRP9 PALLD MT-ND2 TMX1 EEF1A1 HSP90AA1 BOC KIAA1143 PARVA SELENOF LPL FZD3 CALB2 H4C5 AKAP12 H4C1 FARP1
LHX2 SLC39A12 TNR MED12L NCEH1 NEXMIF TMEM47 AXL DYNLT3 CPE MT-CO2 SLC16A2 BEND4 IL17D UGP2 TNFRSF1A TLCD4 NEBL PCYOX1 ACSS3 RFX2 PHF21B RNF11 BZW1 UBQLN2
FIGN MGST1 STOM DNAJB6 ARHGAP31 CD59 CDC14A GNB4 MID1 PRCP HACD3 SOAT1 SLC7A2 APC RBMS3 CNN3 MTPN LYSMD3 RPLP1 TFRC KBTBD2 MRPS2 SULT1C4 STIP1 LGR4
NDUFV2 HOPX HEBP2 ZNF780A IL17RB SLC1A4 MRO RPL26L1 AHCYL1 ALDOA TTC9 KCNN3 ATP6V1A RORB NDUFB10 B4GALT5 AKR1C1 MLLT11 ABCD2 NR1D1 PNPLA8 DNAJB4 UBE2D1 RPL9 PTCH1
POFUT3 LMOD1 LAPTM4A SNN CEBPG CABLES1 CHRDL1 MAOB ANGPTL4 LRRN3 SOD2 MDH1 BAG3 ALDOC PHKA1 RPL15 COXFA4 MAP1LC3B2 MFAP3 FKBP1A PCDH20 RPL30 ZNRF3 GNAL VASN
ITGAV DCHS2 AK4 DOCK7 GRAMD1C CYBRD1 PDE6D CYCS DEPP1 TMEM164 SCG3 SULT1C3 ATP6V1E1 HSPA1A TRPM3 DNAJB9 PYGO1 MT-ND4L STK32A LDHB S1PR1 EIF1AX AK4P3 ZFAND2A FSTL1
ARL1 RAB18 SOX9 SOX21 B4GAT1 JAM2 TMEM263 GOLPH3L RSL24D1 VMA21 GPM6A FAM171B HSPH1 PRR13 FHIP2A BEND7 GPR75 TPD52L1 SCARA3 PLPP3 MRPS35 BMP2K NAP1L5 PDLIM5 HIF1A
FICD CHN1 UAP1 ITPKB CCK TLR4 SYDE2 CYB5B CPT1A SLC3A2 CA12 H4C13 SSPN ANKRD37 SERP1 PFN2 HEXIM1 H4C16 H4C3 LIN7C NHSL1 PTGES3 TPI1 OLFM2 H4C11
HIGD1A TRPS1 SLC39A14 PIP4P2 ECT2 MSI2 CDH2 ADM UST ATP1A2 SLC16A9 PPP1R1B ANO6 H4C14 NFIB ZC3H12C ZCCHC12 ADGRA3 WWC1 TCEAL3 ABCA1 IL6ST SLC1A2 GLIS3 RCN1
MICOS10-NBL1 ATP5MGL H2AZ2 H4C4 NR2F2 PKM CGNL1 ALDH9A1 ATP5MG TSPYL4 PCDHGA5 TRIL NUDT3 SLC9A6 HINT1 DYNLL1 MARCKS TMEM14C MT-ND1 BSG CRKL FGFRL1 ZFTA SELENOK PRDM16
HILPDA ANKDD1A VIP CADM3 DNAH7 ZFP36L1 RPL26 USP27X UBE2K CAP2 KCTD21 H2AC8 POGLUT3 AHSA1 PDE7B RPL38 CCNI MTM1 NUDT21 PDP1 FNDC3B SMAD1 MRAS MAPK4 UBE2NL
OAT ZNF770 SRP14 GLRA2 WASF3 GLUD2 UBE2N SOD1 HNRNPH2 NT5E FABP7 ZFAND6 RDH10 PNMA2 FGF2 ETV5 SAMD4A AMOT GNAS EPHB1 PID1 ALG10B LAPTM4B FABP5P3 EIF4EBP2
FYN DNAJA1 HSD17B12 BCAN NTRK2 PRNP SIRPA FUT9 RNF19A LHFPL6 NOTCH2 RIT1 MYORG UQCRB LRRC8A THBS4 DCXR SERPINE2 ELP4 GDF11 SERF1B DCTN6 CHDH SEMA5A NBL1
TGFB2 ALDH7A1 BTF3 FBXW11 EPAS1 PPTC7 H4C2 THSD1 ING1 CDH10 CASP7 TP53 HGF DDAH1 TMEM14DP ASPH NUFIP2 MPC2 YAP1 FIBIN GABRA3 MAST4 SLC30A10 KRAS CNTFR
BMPR1B TSPAN7 GABRQ MAPK1 YWHAZ RPL24 NOD1 PRKAA2 GLUD1 ARHGEF26 PTAR1 ALDH5A1 MAOA GABRG1 ACP6 SDCBP CACYBP ENO1 GSTM3 MPZL1 ABHD2 H4C8 NAP1L2 ITPRIPL2 SLC25A5
TPP1 HSPB1 MT3 IDH1 BMP7 KIAA1671 SPRING1 STMN2 HSPA5 STK17B PAX6 CD109 SLC25A4 SYN1 WLS RHEB MRPS6 E2F3 TEAD1 PGAM1 HSP90AA4P PIGA RPL7 AKIRIN2 CST3
PRICKLE1 SUMO1 ALG10 RAVER2 RHOBTB3 PMP2 ATP5F1C CAMLG PEX11A RPS27 NDUFB4 LMO3 FKBP1C SLC15A2 ATP2B4 PEA15 SLC4A4 NR2F1 RAB11FIP2 PTPRZ1 SPARCL1 PDE5A SARAF LDHA NEK6
PLIN5 GJA1 GRPEL2 MT-ND3 TOB1 EDNRB ABI1 ATP6V1H DPY19L3 GNA14 ZNF516 GLO1 FAM184A ADGRG1 ITGA6 CREM GAN RELL1 NFE2L2 CA8 TP53BP2 SPRY1 CREBL2 CRB1 ATP6V1G2
RAB31 H4C15 PLEKHF2 TMED7 PPP1R3C NDUFA5 VPS29 NPAS3 TMED7-TICAM2 OPHN1 GNPNAT1 NR1D2 S100A1 RANBP3L SDC4 RIPK2 FAM234B H4C9 HSPA1B RAB3A H1-0 DIO2 PDXP HSPA13 ADH5
BMPR1A EYA2 NDN DNAJB1 COX7B MAP1LC3B PGM1 DNAJC3 CRIM1 AGT SYT17 SPRY4 PRXL2A ATXN7L3B TGFBR3 PAMR1 SLC5A3 SELENOT HS2ST1 ALG2 ATP5PO ARHGAP42 ATP13A4 TMEM14EP NWD1
CCNG1 NDUFA6 FGD4 ATP1B2 PLOD2 RORA GZF1 SPPL2A DTNA ARHGAP5 GHITM PKIA VEGFA EFR3A YOD1 SDC2 CLIP3 MMADHC COX7A2P2 CNTN1 TSPYL1 CTNNA2 AFF1 EPDR1 CDS1
PCP4L1 SOX4 COX7A2 ATP6AP2 BNIP3 TCF7L2 SPTSSA MT-ATP6 AKR1C4 CADM1 CSTB TAPBP RO60 PPP3R1 PRELP NDUFAF4 RASSF8 LSAMP TXNL4B ZCCHC18 KBTBD7 PCDHGC3 RTL5 SERF1A RBMS2
PFDN4 LRIG1 TUBB2B FGD6 POU3F2 RAB5A MAP3K5 SPRED1 H1-2 DAG1 PAICS DKK3 TRAF3IP2 NCKAP1 PGAM4 CCNG2 SCOC GPD2 ELOVL2 SESN3 RPL34 SERINC1 ATP5F1EP2 ERRFI1 SLCO1C1
RGS20 PEG10 MKLN1 TMEM14B TIMP3 NRP1 MT-ATP8 EEF1A1P5 ARL6IP1 SOX6 BLOC1S2 GSTM1 MOAP1 EHD2 GRPEL1 INTU NADK2 H2BC18 ETNPPL KREMEN1 TMOD2 MORC3 RAB3C

Gene set: PMC9590125-40478 2022 1453 MOESM3 ESM.xlsx-PAX6 UNIQUE DYS GENES-PAX6 TLE Vs TL log2FoldChange 1 Padj 0 1 PAX6
Study: PMC9590125
